Organism: Homo sapiens
Source: TransmiR v3, ChIP-seq

Level 1: binding at a predicted promoter (12):
hsa-mir-663a, hsa-mir-548v, hsa-mir-4663, hsa-mir-3664, hsa-mir-10396a, hsa-mir-4672, hsa-mir-3648-2, hsa-mir-3650, hsa-mir-649, hsa-mir-589, hsa-mir-101-2, hsa-mir-12136

Level 2: binding at a promoter supported by high-throughput data (4):
- hsa-mir-4451
- hsa-mir-4307
- hsa-mir-4485
- hsa-mir-21

Transcription factor: HES2 (hes family bHLH transcription factor 2)
